mitotic spindle microtubule
Homo sapiens, Harmonizome dataset GO Cellular Component Annotations 2023

Link: http://amigo.geneontology.org/amigo/term/GO:1990498
Set type: cellular component
Association: gene-cellular component associations from curated gene annotations
Measurement: association by literature curation

Genes (14):
- CEP295 (centrosomal protein 295)
- CLTC (clathrin heavy chain)
- EML3 (EMAP like 3)
- HAUS1 (HAUS augmin like complex subunit 1)
- HAUS2 (HAUS augmin like complex subunit 2)
- HAUS3 (HAUS augmin like complex subunit 3)
- HAUS4 (HAUS augmin like complex subunit 4)
- HAUS5 (HAUS augmin like complex subunit 5)
- HAUS6 (HAUS augmin like complex subunit 6)
- HAUS7 (HAUS augmin like complex subunit 7)
- HAUS8 (HAUS augmin like complex subunit 8)
- HNRNPU (heterogeneous nuclear ribonucleoprotein U)
- MAP1S (microtubule associated protein 1S)
- TUBG1 (tubulin gamma 1)
